Organism: Homo sapiens
Source: MSigDB 2026.2.Hs, GO biological process

Members (9):
EIF5A MIR186 MSX1 MYC PDCD5 RPL26 RPS7 TP53BP1 UBB

Gene list: GOBP_POSITIVE_REGULATION_OF_INTRINSIC_APOPTOTIC_SIGNALING_PATHWAY_BY_P53_CLASS_MEDIATOR
positive regulation of intrinsic apoptotic signaling pathway by p53 class mediator
Exact source: GO:1902255
